Organism: Homo sapiens
Source: DisGeNET, all sources
Class: Disease or Syndrome

Score 0.1 to 0.3 (2):
- IFNG (interferon gamma)
- TNF (tumor necrosis factor)

Score below 0.1, mostly text-mined (114):
ESAT, IL1B, IL10, IL2, IL17A, IL18, CFP, CCL2, TLR2, IL22, THEMIS, MIR155, CCR5, IL4, IL6, IL12B, CXCL10, P4HB, SLC11A1, TLR4, NLRP3, MIR582, ART1, CAMP, CASP3,
CD14, CD27, TNFSF8, CD38, CTLA4, DEFB4A, DTYMK, DUSP3, EXTL3, FOXO3, GEM, GZMB, HLA-DRB1, HLA-E, HMOX1, HPD, IFNA1, IFNA13, IL1A, IL2RA, CXCL8, IL10RA, IL15, INSRR, ISG20,
ITGAX, KIR3DL1, KLK1, LAG3, LBP, MBL2, ADAM11, MT1JP, NOS2, PIK3CA, PIK3CB, PIK3CD, PIK3CG, PPIA, PRPH2, CCL4, CCL5, CCL22, SIGLEC1, TRBV20OR9-2, THBS4, TSC1, TSC2, VDR, CDR3,
SOCS1, CCN6, SOCS3, IL32, CCL4L2, ISG15, IL18BP, TSPAN32, EBI3, KLRG1, KLF2, BATF, CARD8, AGO2, IL37, CD274, VSX1, FOXP3, TLR8, CD244, TLR9, MARCHF5, NCAPG2, RAB20, RETN,
TRMT5, VPS33A, MUC16, MIR155HG, CYP2R1, DEFB104A, BTLA, CCL4L1, MIR199B, MIR29A, MIR423, DEFB104B, PCED1B-AS1, DEFB4B

Disease: Active tuberculosis
UMLS: C0151332
